Organism: Arabidopsis thaliana
Source: miEAA, miRBase Seed family mature

microRNAs (1):
- ath-miR826a

microRNA set: AGUCCGG
